# glycerol-3-phosphate dehydrogenase [NAD(P)+] activity (GO:0047952)

Organism: Rattus norvegicus
Source: miEAA, GO Annotations indirect mature

microRNAs (1):
- rno-miR-214-3p
